Corynorhinus rafinesquii: curated Gene Ontology annotations
Source: UniProt-GOA
Evidence codes: ISS sequence or structural similarity

mitochondrial inner membrane (cellular component, GO:0005743)
- MT-CYB (Cytochrome b): located in, ISS
